Organism: Rattus norvegicus
Source: miEAA, GO Annotations indirect mature

microRNAs (4):
- rno-miR-139-5p
- rno-miR-200a-3p
- rno-miR-29b-3p
- rno-miR-34a-3p

microRNA set: layer formation in cerebral cortex (GO:0021819)
